microRNA set: EXOC8
Species: Homo sapiens
Database: miEAA, miRTarBase mature

microRNAs (74):
- hsa-miR-4478
- hsa-miR-7844-5p
- hsa-miR-30b-3p
- hsa-miR-6893-3p
- hsa-miR-6504-3p
- hsa-miR-4698
- hsa-miR-149-3p
- hsa-miR-5692b
- hsa-miR-2276-3p
- hsa-miR-203a-5p
- hsa-miR-21-5p
- hsa-miR-3929
- hsa-miR-6808-3p
- hsa-miR-99a-3p
- hsa-miR-548ay-3p
- hsa-miR-6785-5p
- hsa-miR-942-3p
- hsa-miR-627-3p
- hsa-miR-4446-5p
- hsa-miR-222-3p
- hsa-miR-1226-3p
- hsa-miR-382-3p
- hsa-miR-5585-3p
- hsa-miR-1273h-5p
- hsa-miR-4760-3p
- hsa-miR-656-3p
- hsa-miR-548v
- hsa-miR-665
- hsa-miR-4804-3p
- hsa-miR-196a-5p
- hsa-miR-221-3p
- hsa-miR-7160-5p
- hsa-miR-548t-3p
- hsa-miR-625-3p
- hsa-miR-548aa
- hsa-miR-3689b-3p
- hsa-miR-3074-5p
- hsa-miR-6884-5p
- hsa-miR-3689c
- hsa-miR-7106-5p
- hsa-miR-889-3p
- hsa-miR-99b-3p
- hsa-miR-548ap-3p
- hsa-miR-8063
- hsa-miR-485-5p
- hsa-miR-196b-5p
- hsa-miR-6831-5p
- hsa-miR-190a-3p
- hsa-miR-5011-5p
- hsa-miR-3927-3p
- hsa-miR-648
- hsa-miR-187-5p
- hsa-miR-1277-5p
- hsa-miR-6799-5p
- hsa-miR-6796-3p
- hsa-miR-3689a-3p
- hsa-miR-5692a
- hsa-miR-548as-3p
- hsa-miR-6779-5p
- hsa-miR-4720-3p
- hsa-miR-548at-3p
- hsa-miR-5692c
- hsa-miR-410-3p
- hsa-miR-4772-3p
- hsa-miR-4728-5p
- hsa-miR-4802-3p
- hsa-miR-6871-5p
- hsa-miR-591
- hsa-miR-218-1-3p
- hsa-miR-370-3p
- hsa-miR-615-3p
- hsa-miR-6883-5p
- hsa-miR-7973
- hsa-miR-6780a-5p
